nitrite reductase (NO-forming) activity
Pseudomonas aeruginosa PAO1, Gene Ontology annotations

Catalysis of the reaction: nitric oxide + Fe(III)-[cytochrome c] + H2O = Fe(II)-[cytochrome c] + nitrite + 2 H+.

Identifier: GO:0050421
Synonyms: NO-forming nitrite reductase (cytochrome) activity; NO-forming nitrite reductase activity
Parent terms: is a oxidoreductase activity, acting on other nitrogenous compounds as donors, cytochrome as acceptor; is a nitrite reductase activity
Aspect: molecular function
Evidence codes: IEA electronic annotation; TAS traceable author statement

Genes annotated directly (1):
- nirS (nitrite reductase): enables, TAS PMID:14711008; IEA
